Organism: Homo sapiens
Source: miEAA, miRWalk GO mature

microRNAs (66):
hsa-let-7a-5p, hsa-let-7b-5p, hsa-miR-1-3p, hsa-miR-100-5p, hsa-miR-101-3p, hsa-miR-103a-3p, hsa-miR-10a-5p, hsa-miR-122-5p, hsa-miR-1226-3p, hsa-miR-1229-3p, hsa-miR-124-3p, hsa-miR-125a-5p, hsa-miR-125b-5p, hsa-miR-128-3p, hsa-miR-130b-5p, hsa-miR-133b, hsa-miR-148b-3p, hsa-miR-149-5p, hsa-miR-155-5p, hsa-miR-16-5p, hsa-miR-181a-5p, hsa-miR-186-5p, hsa-miR-18a-5p, hsa-miR-192-5p, hsa-miR-193b-3p,
hsa-miR-196a-5p, hsa-miR-200a-3p, hsa-miR-203a-3p, hsa-miR-204-5p, hsa-miR-21-5p, hsa-miR-214-3p, hsa-miR-215-5p, hsa-miR-218-5p, hsa-miR-221-3p, hsa-miR-222-3p, hsa-miR-24-3p, hsa-miR-26a-5p, hsa-miR-26b-5p, hsa-miR-296-3p, hsa-miR-30a-3p, hsa-miR-30a-5p, hsa-miR-30b-5p, hsa-miR-32-5p, hsa-miR-320a-3p, hsa-miR-320b, hsa-miR-324-5p, hsa-miR-331-3p, hsa-miR-335-5p, hsa-miR-342-3p, hsa-miR-34a-5p,
hsa-miR-375-3p, hsa-miR-423-3p, hsa-miR-455-3p, hsa-miR-484, hsa-miR-532-3p, hsa-miR-559, hsa-miR-615-3p, hsa-miR-661, hsa-miR-7-5p, hsa-miR-744-5p, hsa-miR-877-3p, hsa-miR-9-5p, hsa-miR-92a-3p, hsa-miR-93-5p, hsa-miR-935, hsa-miR-98-5p

microRNA set: GO0005912 adherens junction
